# PD232624

Organism: Homo sapiens
Source: Probes & Drugs

Targets (17):
- ALDH1A1 (aldehyde dehydrogenase 1 family member A1): biochemical pActivity 5.0
- ALOX12 (arachidonate 12-lipoxygenase, 12S type): biochemical pActivity 4.6
- DNAB: biochemical pActivity 5.36
- ERVW-1 (endogenous retrovirus group W member 1, envelope): biochemical pActivity 4.78
- FFP: biochemical pActivity 4.6
- HPGD (15-hydroxyprostaglandin dehydrogenase): biochemical pActivity 5.0
- HTT (huntingtin): biochemical pActivity 4.45
- KMT2A (lysine methyltransferase 2A): biochemical pActivity 5.0
- LMNA (lamin A/C): biochemical pActivity 4.45
- M1AAP: biochemical pActivity 4.29
- MAPK1 (mitogen-activated protein kinase 1): biochemical pActivity 4.55
- MAPT (microtubule associated protein tau): biochemical pActivity 4.92
- MCL1 (MCL1 apoptosis regulator, BCL2 family member): biochemical pActivity 5.46
- MEN1 (menin 1): biochemical pActivity 5.0
- POLB (DNA polymerase beta): biochemical pActivity 4.45
- RAD51 (RAD51 recombinase): biochemical pActivity 4.92
- RORC (RAR related orphan receptor C): biochemical pActivity 4.45
